Organism: Drosophila melanogaster
Source: FlyEnrichr library GO Biological Process GeneRIF
Set type: genes linked to the term through PubMed papers that mention both

Genes (31):
pont Abl Rap1 ftz-f1 rept ZIPIC bsk ena Mgtor Orai Rac1 PlexA kay mTor Rab11 dpp 192347 dwg eEF1alpha1 Rala Myc Ets21C Hsc70-4 awd tsr
dlp magu shi numb grau wac

Set: regulation of GTPase activity (GO:0043087)
